Organism: Mus musculus
Source: miEAA, miRTarBase mature

microRNAs (2):
mmu-miR-1192, mmu-miR-495-3p

microRNA set: Ogn
